# regulation of axon extension (GO:0030516)

Organism: Drosophila melanogaster
Source: FlyEnrichr library GO Biological Process 2018
Set type: genes annotated to a Gene Ontology biological process

Genes (15):
stan, kuz, btl, Liprin-alpha, pk, dsh, fz, PlexA, Wnt5, Vang, Lar, Rac1, bif, CadN, shot
